Phenotype: decreased meiotic sister chromatid cohesion
Species: Schizosaccharomyces pombe
Database: PomBase single-locus phenotype annotations
Description: A cellular process phenotype in which cohesion between sister chromatids is decreased during meiosis.
Identifier: FYPO:0002093
Synonyms: decreased sister chromatid cohesion during meiosis; reduced meiotic sister chromatid cohesion
Parent terms: is a abnormal meiotic sister chromatid cohesion

Genes whose perturbation gives this phenotype (3):
- pds5 (sister chromatid cohesion factor Pds5): pds5-him (amino_acid_mutation, Not assayed or wild type, cell growth assay) PMID:28343969
- rec8 (meiotic cohesin complex kleisin subunit Rec8): rec8-110 (unknown, Not assayed or wild type, microscopy) PMID:8536990
- rec11 (meiotic cohesin complex STAG protein Rec11): rec11delta (deletion, microscopy) PMID:25579976
